Set: peptide biosynthetic process (GO:0043043)
Species: Drosophila melanogaster
Database: FlyEnrichr library GO Biological Process 2018
Set type: genes annotated to a Gene Ontology biological process

Genes (93):
bonsai, CG13096, CG1789, CG31156, eEF1alpha2, eIF1A, eIF3m, eIF4E1, eIF4G1, eRF3, HBS1, hoip, mRpL1, mRpL10, mRpL11, mRpL12, mRpL13, mRpL14, mRpL15, mRpL16, mRpL17, mRpL19, mRpL2, mRpL20, mRpL22,
mRpL23, mRpL24, mRpL3, mRpL30, mRpL32, mRpL33, mRpL37, mRpL38, mRpL39, mRpL4, mRpL40, mRpL41, mRpL42, mRpL43, mRpL51, mRpL52, mRpL55, mRpL9, mRpS10, mRpS11, mRpS14, mRpS16, mRpS17, mRpS18A, mRpS18B,
mRpS18C, mRpS2, mRpS21, mRpS22, mRpS24, mRpS25, mRpS26, mRpS28, mRpS29, mRpS30, mRpS31, mRpS33, mRpS34, mRpS35, mRpS5, mRpS6, mRpS7, mRpS9, mRRF1, NHP2, pelo, pix, RpL10Aa, RpL10Ab, RpL24,
RpL24-like, RpL34a, RpL37-2, RpL40, RpL41, RpL7A, RpLP0-like, RpS14a, RpS14b, RpS20, RpS23, RpS27, RpS4, RpS5a, RpS5b, RpS8, sta, tko
